PCI-15A
Homo sapiens, Enrichr library DepMap WG CRISPR Screens Sanger CellLines 2019

Set type: genes whose CRISPR knockout reduces the fitness of a cancer cell line
Resource: https://depmap.org/

Genes (404):
ACIN1, ACTR3, ADAMTS3, ADAR, ADHFE1, AGAP6, AIFM1, AIRIM, ALG13, AMD1, ANKRD1, ANKRD36, ANLN, ANO1, ANP32A, ANP32B, APOOL, ARF1, ARFRP1, ARID4B, ARL14EPL, ARL4A, ARMCX6, ARPC3, ASCC3,
ATAD2, ATAD5, ATL2, ATP23, ATP5MGL, ATP5PB, ATP5PD, ATP5PO, AZI2, BARD1, BBS5, BLM, BNIP3, BPTF, BTAF1, BTF3, BUD13, C19orf53, CAB39, CABCOCO1, CAD, CCDC179, CCDC90B, CCNB1, CCNYL1,
CDC25A, CDCA2, CDCA3, CDIN1, CDIPT, CDK12, CENPQ, CENPT, CEP192, CFAP20, CFL1, CHCHD3, CHD4, CIT, CKS2, CLASRP, CMTR1, CNOT1, CNTNAP3B, COMMD3, COQ2, COX20, CRIPTO, CRLS1, CSN1S1,
CSTF1, CTC1, CTDNEP1, CTPS1, CTTN, CUL1, DAZL, DCP2, DCTN4, DDA1, DDX11, DDX51, DEFB114, DEFB4A, DENND10, DHX33, DIS3, DNAAF10, DNAI7, DNAJC11, DNAJC19, DNAJC9, DNM1L, DNMT1, DPAGT1,
DPY30, DROSHA, EIF3H, EIF3L, EIF4E2, EIF4G1, ELAVL1, ELOF1, ELP6, ETFRF1, EXOC2, EXOSC1, F9, FADD, FAM185A, FAM25A, FANCD2, FANCI, FAR2, FCGR1A, FEN1, FNTB, FOCAD, FRG2C, FUBP1,
GABARAP, GAPDH, GAR1, GEMIN2, GFER, GMNN, GNB1L, GOLT1B, GPATCH1, GPHRA, GPR61, GSK3B, GTF2H3, GTF2H4, GTF3C4, GTF3C5, H2AC12, H2BC12, H2BC21, H2BC5, H3C11, HAPSTR1, HCRTR2, HEPN1, HGS,
HIBCH, HMGB1, HNRNPM, HSD17B4, HSF2, HSPA13, HSPD1, HSPH1, HUS1, HUWE1, HYOU1, IDH3A, IDI1, IFNA13, IFNL2, IFNW1, IMMT, IMPDH2, INTS10, INTS12, INTS13, INTS14, INTS15, ISY1-RAB43, ITPK1,
KANSL1, KCTD9, KDM2A, KIF20A, KLF16, KNTC1, KPNA4, KRT8, KRT86, LAGE3, LARP1B, LARP7, LCE3D, LCMT1, LCN1, LCN15, LEMD2, LGALS9, LIN54, LLPH, LRRC37A3, LTF, MAEA, MATR3, MED26,
MED29, METAP1, METAP2, MICOS10, MIS18A, MIS18BP1, MIX23, MMS19, MNAT1, MPHOSPH8, MPRIP, MRGBP, MRPL35, MRPS5, MT1B, MYH9, MZT2A, NAA25, NAE1, NASP, NBAS, NCKAP5L, NDC1, NDUFAB1, NDUFB1,
NELFA, NELFE, NFYB, NOC4L, NOLC1, NOP2, NOP9, NSMCE4A, NXT1, OIP5, OLA1, ORC3, ORC5, OSBP, OTUD5, PA2G4, PAK1, PARL, PDCL2, PDE6H, PELO, PERP, PFDN1, PFDN5, PFN1,
PGAM1, PGBD3, PGK1, PIGC, PIGH, PIGY, PIK3C3, PIK3R4, PNISR, POLQ, POLR1D, POLR1E, POLR2M, PPFIA1, PPIE, PPIL1, PPP6C, PQBP1, PRDM10, PRKRA, PRP4K, PRPF39, PSMD8, PTMS, PTP4A1,
PTPN20, PYURF, RAB10, RAB11A, RAB14, RAB1A, RAB5C, RAB6A, RAB7A, RANBP1, RAP1B, RBM10, RBM12B, RBM28, RBM7, REM1, RFC1, RFK, RFWD3, RGPD2, RIC1, RMI1, RNF168, RNF8, RPL10,
RPL26L1, RPN1, RPN2, RPS19BP1, RRP36, RTCB, RTEL1, RTKN2, SAMD9L, SART1, SASS6, SCGB1C1, SHQ1, SKAP2, SKIC2, SKIC3, SLC25A33, SLC25A5, SLC2A1, SLC4A7, SMS, SNAP23, SNRPA, SNRPC, SOD2,
SPICE1, SRP14, SRPRB, ST3GAL1, STEEP1, STIL, STN1, SUCLA2, SUPT4H1, SVBP, TACC3, TAF2, TBC1D31, TBL1XR1, TDG, TELO2, TENT5D, TEX13B, TFDP1, TGFBRAP1, TIAL1, TLK2, TMEM14B, TMEM184C, TMEM230,
TMEM258, TMEM68, TPI1, TRAF2, TRAM1L1, TRIM73, TRIP13, TRMT11, TTF2, TUBB4B, TUBG2, TVP23C, TYMS, UBA3, UBA6, UBE2H, UBE2N, UBE2T, UBIAD1, UBR5, UGP2, ULBP2, UPF3B, UROD, USP1,
USP12, USP36, USP8, UTP23, VCX2, VMA21, VMA22, VOPP1, VPS13D, VPS16, VPS26A, VPS37A, VPS52, VTI1B, WAC, WDR46, WDR48, WDR7, WNK1, XCL1, XPOT, XRN1, YPEL5, YWHAE, ZC3H18,
ZCCHC14, ZMAT5, ZNF285, ZNF511
